Organism: Caenorhabditis elegans
Source: Gene Ontology annotations
Aspect: biological process
Evidence codes: IBA biological aspect of ancestor; IEA electronic annotation

Genes annotated directly (1):
- cand-1 (Cullin-associated NEDD8-dissociated protein 1): involved in, IEA; IBA

GO term: SCF complex assembly
The aggregation, arrangement and bonding together of a set of components to form the SKP1-Cullin/Cdc53-F-box protein ubiquitin ligase (SCF) complex.
Identifier: GO:0010265
Parent terms: is a protein-containing complex assembly
